Organism: Homo sapiens
Source: Enrichr library Rare Diseases AutoRIF ARCHS4 Predictions
Set type: genes associated with a disease
Resource: https://amp.pharm.mssm.edu/geneshot/

Genes (200):
ABCD1, ACP2, ACP5, ADAP2, AMPD3, AP1B1, APOE, ARHGAP31, ARHGEF11, ARHGEF2, ASPM, ATP13A3, B4GALT5, BLTP2, BMP2K, C1QA, C1QC, C3AR1, CANX, CAPG, CCL2, CCR1, CCR5, CCRL2, CD14,
CD163, CD4, CD84, CD86, CEBPB, CH507-9B2.1, CHD4, CHIT1, CHST11, CKAP5, CLEC5A, CMKLR1, CNOT1, CREG1, CSF1R, CTSB, CTSD, CTSH, CTSL, CTSZ, CXCL16, CXCL3, CYBB, CYFIP1, CYP1B1,
CYP27A1, CYP27B1, DCSTAMP, DOCK4, DOT1L, EIF3A, EMILIN2, ENG, EPOP, FAM20C, FBP1, FCER1G, FCGRT, FKBP15, FLVCR2, FMNL3, FNIP2, FOLR2, FPR3, FTL, FUCA1, GAA, GM2A, GNS, GPNMB,
GPR84, GRN, HEXB, HK3, HMOX1, HNRNPU, HTT, HUWE1, ICAM1, IFI30, IFNGR2, IL1RN, INCENP, INSIG1, IPO7, KCNJ5-AS1, KCNK13, KIAA0930, KPNB1, LACC1, LACTB, LAMP1, LGMN, LHFPL2, LILRB4,
LILRB5, LIPA, LMNB1, LONRF3, MAFB, MAN2B1, MARCO, MERTK, METRNL, MGAT1, MMP14, MMP19, MMP9, MRC1, MS4A4A, MS4A7, MSC, MSR1, MYO1E, MYO9B, NCAPD2, NCEH1, NCKAP1L, NEK6, NFKBIE,
NINJ1, NPC2, NPL, NR1H3, NSD2, NUP153, NUP205, OCSTAMP, OLFML2B, OSCAR, PANK3, PFKFB3, PGD, PI4K2A, PICALM, PIK3AP1, PIK3R5, PILRA, PKD2L1, PLA2G7, PLAUR, PLD3, PLEKHM2, PLEKHO2, PLXDC2,
PLXND1, PPIF, PRKDC, PRPF8, PSAP, RAB20, RAB7B, RAPGEF1, RASSF4, RGL1, RNASE1, SDC2, SH3PXD2B, SIGLEC1, SIGLEC9, SIRPA, SLAMF8, SLC15A3, SLC36A1, SLC37A2, SLC39A8, SLC43A3, SLC49A3, SLCO2B1, SMC4,
SP1, SPHK1, SQOR, SRC, SRXN1, STAB1, TM4SF19, TM4SF19-DYNLT2B, TMEM51, TMPO, TNIP1, TNS3, TOP2A, TPX2, TREM2, TRIP12, TRPM2, TRRAP, TTYH3, TYROBP, UBR4, USP12, VAC14, VSIG4, YBX1

Set: Camptodactyly arthropathy coxa vara pericarditis syndrome
